Organism: Homo sapiens
Source: miEAA, GO Annotations indirect mature

microRNAs (170):
hsa-let-7a-5p, hsa-let-7b-5p, hsa-let-7c-5p, hsa-let-7i-3p, hsa-miR-1-3p, hsa-miR-100-5p, hsa-miR-10a-5p, hsa-miR-10b-5p, hsa-miR-1180-3p, hsa-miR-1200, hsa-miR-1202, hsa-miR-1226-3p, hsa-miR-1227-3p, hsa-miR-124-3p, hsa-miR-127-5p, hsa-miR-1275, hsa-miR-1295a, hsa-miR-1303, hsa-miR-1307-3p, hsa-miR-145-5p, hsa-miR-149-5p, hsa-miR-152-5p, hsa-miR-16-5p, hsa-miR-182-3p, hsa-miR-191-3p,
hsa-miR-192-3p, hsa-miR-193b-3p, hsa-miR-196a-5p, hsa-miR-197-3p, hsa-miR-19a-3p, hsa-miR-19b-3p, hsa-miR-216a-5p, hsa-miR-218-5p, hsa-miR-221-3p, hsa-miR-222-3p, hsa-miR-2467-5p, hsa-miR-3123, hsa-miR-3176, hsa-miR-3188, hsa-miR-3194-5p, hsa-miR-320a-3p, hsa-miR-324-5p, hsa-miR-326, hsa-miR-329-5p, hsa-miR-331-3p, hsa-miR-33a-5p, hsa-miR-33b-5p, hsa-miR-342-3p, hsa-miR-34a-5p, hsa-miR-3529-3p,
hsa-miR-361-5p, hsa-miR-3611, hsa-miR-3613-3p, hsa-miR-3650, hsa-miR-3658, hsa-miR-3680-3p, hsa-miR-378a-3p, hsa-miR-382-3p, hsa-miR-3912-3p, hsa-miR-3925-5p, hsa-miR-3972, hsa-miR-3973, hsa-miR-3975, hsa-miR-412-3p, hsa-miR-423-5p, hsa-miR-4260, hsa-miR-4282, hsa-miR-4289, hsa-miR-4316, hsa-miR-432-3p, hsa-miR-4324, hsa-miR-4328, hsa-miR-4464, hsa-miR-4477a, hsa-miR-450a-2-3p,
hsa-miR-450b-5p, hsa-miR-4525, hsa-miR-455-3p, hsa-miR-4665-5p, hsa-miR-4688, hsa-miR-4698, hsa-miR-4699-5p, hsa-miR-4723-5p, hsa-miR-4748, hsa-miR-4755-3p, hsa-miR-4776-3p, hsa-miR-484, hsa-miR-485-5p, hsa-miR-493-3p, hsa-miR-493-5p, hsa-miR-5006-5p, hsa-miR-5010-5p, hsa-miR-506-3p, hsa-miR-507, hsa-miR-517-5p, hsa-miR-518d-5p, hsa-miR-518e-5p, hsa-miR-518f-5p, hsa-miR-5195-3p, hsa-miR-519a-5p,
hsa-miR-519b-5p, hsa-miR-519c-5p, hsa-miR-520c-5p, hsa-miR-520g-3p, hsa-miR-520g-5p, hsa-miR-520h, hsa-miR-522-5p, hsa-miR-523-5p, hsa-miR-524-3p, hsa-miR-525-3p, hsa-miR-526a-5p, hsa-miR-539-5p, hsa-miR-544a, hsa-miR-544b, hsa-miR-548aa, hsa-miR-548ac, hsa-miR-548ap-3p, hsa-miR-548bb-3p, hsa-miR-548d-3p, hsa-miR-548h-3p, hsa-miR-548l, hsa-miR-548n, hsa-miR-548t-3p, hsa-miR-548z, hsa-miR-557,
hsa-miR-5572, hsa-miR-5681a, hsa-miR-5698, hsa-miR-5702, hsa-miR-589-3p, hsa-miR-597-3p, hsa-miR-605-5p, hsa-miR-6134, hsa-miR-621, hsa-miR-626, hsa-miR-644a, hsa-miR-6507-3p, hsa-miR-6507-5p, hsa-miR-6510-3p, hsa-miR-652-3p, hsa-miR-6738-3p, hsa-miR-6743-5p, hsa-miR-6751-5p, hsa-miR-6772-5p, hsa-miR-6803-5p, hsa-miR-6819-3p, hsa-miR-6849-3p, hsa-miR-6867-5p, hsa-miR-6870-3p, hsa-miR-6870-5p,
hsa-miR-6872-3p, hsa-miR-6876-3p, hsa-miR-6877-3p, hsa-miR-6884-5p, hsa-miR-7-1-3p, hsa-miR-7-2-3p, hsa-miR-7109-5p, hsa-miR-7111-5p, hsa-miR-744-5p, hsa-miR-769-3p, hsa-miR-7854-3p, hsa-miR-8063, hsa-miR-877-3p, hsa-miR-877-5p, hsa-miR-92a-3p, hsa-miR-93-3p, hsa-miR-935, hsa-miR-937-5p, hsa-miR-99b-3p, hsa-miR-99b-5p

microRNA set: dense body (GO:0097433)
